# Cmop, Bone

Organism: Mus musculus
Source: singleCellBase
Tissue: Bone

Markers, PMID 32494068 (2):
Cd34, Ly6c2

Papers: Mouse models of neutropenia reveal progenitor-stage-specific defects
